# ETV3 (ETS variant transcription factor 3)

Organism: Homo sapiens
Source: ChEA3 tissue library, breast
Content: genes co-expressed with the factor in samples of this tissue

Co-expressed genes (300):
RANBP6, SDE2, RNMT, GATAD2B, YTHDF3, FEM1B, ZBTB21, KDM6A, TP53BP2, EXOC8, PRR14L, TUT7, FEM1C, VANGL2, STK35, IRF6, FHIP1A, GSK3B, SCAF4, ANKRD17, DSG2, RNF111, WASL, KPNA4, FOXJ3,
GAREM1, AMMECR1L, HIVEP1, EFCAB14, AFF4, ASXL2, CREB3L2, MPZL1, DENND11, GOLPH3L, PIP5K1A, CTTNBP2NL, UBAP2L, CTNND1, ASH1L, DSP, ESRP1, PDCL3P5, SLC25A44, KIAA1671, DYRK1A, TJP1, CDC73, ARK2N, RIC1,
HEATR1, LATS1, DSC2, ACBD3, HIVEP2, SMARCC1, ARHGEF5, TCF20, FBXO30, C21orf91, INO80D, KDM3B, RANBP2, BMPR2, ZFX, WNK1, DCAF12, PTBP3, MTF1, VCPIP1, EIF2AK3, RP11-598P20.3, RLF, UTP25, ZNF398,
KLHL24, CLINT1, STRN, GALNT3, IQGAP1, LRP6, ADAR, USO1, TULP4, SPTY2D1, NF1, CCDC6, ICE1, NFYA, KLF3, ZBTB39, HIPK3, LMTK2, RAB3GAP2, PSME4, PRDM2, MTRNR2L8, ATXN1L, UBQLN1, ZNF644,
MEX3C, ACTG1P21, TRIP12, PRRC1, GORASP2, FAM168B, PELI1, CBLL1, ARHGEF11, POGK, AFTPH, SCAF8, TOR1AIP1, AGFG1, ZBTB41, RNF38, ROPN1, PPTC7, CNOT1, MGAT5, TAB3, ZNF407, HEATR5B, MTRNR2L6, SLC20A2,
SOCS6, TAB2, PAIP1P1, KIF1B, TMCC1, ARHGAP21, CCNT1, FBXO28, UBQLN2, CLASP1, SESTD1, ZC3H11A, CEP350, RAB7A, PIK3R4, USP24, AHCTF1, CRKL, VPS4B, ORMDL3, KLF11, ATF6, OSBP, CYP7B1, OTUD4,
TRAF6, ZDHHC9, APC, SPEN, MCL1, KDM7A, SMG7, MYO5B, KLHL11, ZNF507, MAP3K4, PUM1, CLMN, MORC3, EXOC6B, UHMK1, CREB1, TFB2M, GRB7, CDR2, MAP3K2, CAMSAP2, SEC24A, DDI2, RLIM,
ADAM17, RFX7, LTN1, MEF2D, SGPL1, EDEM3, ZBTB33, MED23, SP1, YY1AP1, RNF144B, GOLPH3, COPA, VPS13D, YES1, MFSD6, HELZ, ATP11B, DDX3X, CCNT2, USP31, ZMYM4, ZBTB5, MPZL2, XPR1,
EPRS1, TMEM39A, SP3, KDM4C, CDC42SE1, ENAH, ATP2C1, GPBP1L1, TXLNG, ZNF460, NCOA6, RNF152, NSD1, NDUFA5P2, DIP2B, SMCR8, PLEKHG1, BPNT2, UBR3, RP11-927P21.12, IRF2BP2, RAB1A, MSL2, UHRF2, USP25,
ZBED4, DNAJC3, SINHCAF, APP, MYO1E, SLC2A3P1, FBXO38, EP300, AFF1, RNF169, TASOR2, ABI1, GFPT1, CAB39, PRICKLE1, KDM5B, B4GALT1, TOMM20, TRAPPC10, ZXDB, ERC1, ZBTB24, ZNF281, CTAGE15, RAB25,
DCAF1, RP11-456P18.2, WDR26, ZNF260, RP11-759L5.2, PIKFYVE, PPP1R14C, ARFGEF1, WAPL, QSER1, RPL10L, SOS2, TAS2R6P, MFAP3, WDFY3, CLOCK, ATP5F1BP1, CMTM4, CASK, TANK, ATP2A2, DESI2, SNX27, LARP4B, PUM2,
PFKFB2, MMUT, COBL, CSNK2A2, AC087350.1, RP11-352B15.5, GRIP1, TMED7-TICAM2, PATL1, MLLT10, ZNF184, KLHL42, ZNF654, CARMIL1, AKAP11, MTRNR2L13, ASCC3, TES, TRAPPC11, ARHGEF34P, CSNK2A1, FUBP1, RP11-434I12.5, DOP1A, PRKCI
